Organism: Xenopus tropicalis
Source: Gene Ontology annotations
Aspect: biological process
Evidence codes: IBA biological aspect of ancestor

Genes annotated directly (3):
- cd226 (CD226 molecule): involved in, IBA
- LOC116408860: involved in, IBA
- nectin2 (nectin cell adhesion molecule 2): involved in, IBA

GO term: positive regulation of T cell receptor signaling pathway
Any process that activates or increases the frequency, rate or extent of signaling pathways initiated by the cross-linking of an antigen receptor on a T cell.
Identifier: GO:0050862
Synonyms: positive regulation of T cell receptor signalling pathway; positive regulation of T lymphocyte receptor signaling pathway; positive regulation of T lymphocyte receptor signalling pathway; positive regulation of T-cell receptor signaling pathway; positive regulation of T-lymphocyte receptor signaling pathway; positive regulation of T-lymphocyte receptor signalling pathway
Parent terms: is a regulation of T cell receptor signaling pathway; is a positive regulation of antigen receptor-mediated signaling pathway
Regulates: positively regulates T cell receptor signaling pathway
